# Intraflagellar Transport: Anterograde Transport

Organism: Homo sapiens
Source: Enrichr library Elsevier Pathway Collection
Set type: genes taking part in a curated pathway
Resource: http://www.transgene.ru/disease-pathways/

Genes (37):
IFT52 IFT46 IFT122 TTC21B IFT27 IFT74 IFT22 IFT43 IFT20 BBS4 IFT25 IFT172 BBS2 BBS1 KIF3B KIFAP3 DYNC2H1 BBS7 BBS9 IFT81 KIF3A BBIP1 IFT38 IFT70B MAPRE1
TTC8 WDR35 IFT140 DYNC2LI1 IFT56 IFT57 KIF17 BBS5 IFT80 WDR19 IFT88 IFT54
